Organism: Homo sapiens
Source: TargetScan Human 7.2
Method: predicted from conserved seed matches in 3' UTRs; 8mer sites are usually the strongest, then 7mer-m8 and 7mer-A1

Predicted targets whose best site is 7mer-a1 (6):
- MFRP (membrane frizzled-related protein)
- HIF1AN (hypoxia inducible factor 1 subunit alpha inhibitor)
- DBNL (drebrin like)
- ZIC4 (Zic family zinc finger 4)
- CBX6 (chromobox 6)
- STC2 (stanniocalcin 2)

Predicted targets whose best site is 7mer-m8 (13):
AGO2 CARM1 CRISPLD2 CRTC1 FCRLB HAND2 MLEC NFIC PLPP3 REEP5 SLC25A22 ST20-AS1 TNRC6B

Predicted targets whose best site is 8mer (10):
- ALDH4A1 (aldehyde dehydrogenase 4 family member A1)
- EPB41L5 (erythrocyte membrane protein band 4.1 like 5)
- FBXO28 (F-box protein 28)
- NCOR2 (nuclear receptor corepressor 2)
- NOL4L (nucleolar protein 4 like)
- NUS1 (NUS1 dehydrodolichyl diphosphate synthase subunit)
- SF1 (splicing factor 1)
- SIDT2 (SID1 transmembrane family member 2)
- ZNF740 (zinc finger protein 740)
- ZNF865 (zinc finger protein 865)

microRNA family: miR-184
